Organism: Homo sapiens
Source: ChEA3, ReMap ChIP-seq library
Content: genes near the strongest ChIP-seq peaks of the factor, merged over experiments

Putative targets (1453):
MIR6886, LDLR, LINC00165, LINC00163, PICSAR, OR7C2, ILF3, ILF3-DT, MAG, RNU6-953P, ZNF724, RNU6-530P, ZNF146, UCP2, COX7A1, COX20, MIR3155A, DYNLT2B, TM4SF19-AS1, HAMP, ZBED6, AKR7A3, PIK3C2B, ZC3H11A, AHCTF1,
SPZ1, RNU6-1099P, HRH3, TM4SF19-DYNLT2B, TM4SF19, BRDT, RN7SKP78, RNU6-910P, PNRC2, ANTXRL, PDSS1, QTRT1, CPNE1, RBM12, SNORA73B, RNU6-919P, RN7SL63P, COPE, DDX49, SLC9A8, FAM241B, AKR7A2, SLC66A1, OSBPL2, PCYT1A,
SNORA73A, RNU6-759P, SPC24, ZNF7, LINC00996, MDM4, SUMO2, JPT1, RN7SKP271, DNM2, CDH1, MIR638, MIR124-3, UNCX, SNHG3, RCC1, MIR4645, PFKFB3, AKR7L, RAB40B, HNRNPC, DDX6, SERPINB9P1, CAPNS1, PROSER2-AS1,
LARS1, ZSCAN23, TES, PDIA6, RNU5D-1, AHCYL2, RNA5SP244, PHF20, HARS1, HARS2, ZMAT2, CBX4, HNRNPU, CDC42BPA, PRECSIT, RNU1-58P, FN3KRP, B4GALT5, H4C4, PIK3R2, NAALADL2-AS3, LINC02080, ZNF517, MYLK-AS1, SPATA2,
H2BC6, CERS1, HACD2, ZBTB5, RN7SL860P, UQCC1, RNU5F-1, ITCH, GDF1, SLC7A9, RN7SKP22, ANKRD33B-AS1, CRTC1, DIDO1, EIF4A3, BTG2-DT, GID8, BTG2, RN7SL472P, RUFY1, TSHZ2, DLGAP1-AS1, SFPQ, TUBGCP2, RNA5SP429,
MIR3914-1, RN7SL277P, DLGAP1-AS2, UCP3, ERCC6, TMEM65, KPNA1, CYP4F8, ZNF511-PRAP1, CDK12, RNU6-147P, KIF2C, MBD3L1, SELENOOLP, ZNF558, VTRNA1-1, PTK6, ZNF511, MB21D2, UBE4B, H3C4, CRYZ, MED1, RN7SL197P, TYW3,
LINC01816, UBE2Z, SRSF10, RNF114, CFDP1, USF2, LINC00336, TM9SF4, METTL3, SNRNP40, RNA5SP319, LRGUK, C1S, PAPSS2, ZCCHC17, FOXJ3, PARD6B, RAB2B, RNU6-457P, RNA5SP36, TOX4, FAAP24, MIR548AK, SEC61A2, KIF6,
CEP89, ASB6, MIR182, H2AC7, SRMS, GMPS, LSM7, SPPL2B, FNDC11, H2BC7, LRRC10, C9orf78, ZCCHC24, SLC25A22, DDX50, TMEM220-AS1, C9orf50, SNORD63, PANO1, PLA2G6, INTS1, RPL8, CRIP2, RNU2-45P, TMEM220,
ETF1, RUFY2, SNORD63B, GATAD2A, RN7SKP54, USP20, LINC02028, ITCH-AS1, PHYH, SCCPDH, NKILA, GDF15, MIR4261, LINC02418, STK40, B3GALNT2, GRID1, LSM10, UTS2R, PMEPA1, EFCAB13, MIR1292, CALR3, SDF2L1, ADAM8,
C19orf44, HSPA9, NOP56, ATP5MC1, ZCCHC10, MIR6850, LINC01977, ELOB, RNU6-487P, LINC02517, MAFF, PRCD, SNORD110, LAMTOR4, CYTH3, MIR3170, CBY3, SNORA51, SNORD1A, CRIP1, SNORD86, ZSCAN12, LPP-AS1, SNORD1B, ARID3B,
ADAMTS3, SNORD56, RNA5SP250, IL12RB1, SNORD57, COMP, MIR145, TGFBR3, RN7SL547P, CYP4F3, H2BC5, SP8, RNU7-176P, RNU6-97P, OR2B11, MIR96, SRSF6, EMG1, SPOCD1, ANKFY1, PHB2, HIRA, LINC00564, TEDC1, MIR301B,
MIR183, TMEM94, ATP9A, MIR130B, RPLP2, PPDPF, ANKH, ITCH-IT1, PIDD1, SNORD1C, KLHL14, MIR3189, C22orf39, CALY, IL7R, TOE1, TRA2B, EGR2, LINC01785, RNA5SP487, RNU6-646P, BAZ2A, SNHG16, GSTP1, TXNDC2,
DYDC1, CEND1, LINC01800, HOMER3-AS1, LINC00837, GLG1, MIR143, ZNF217, ITIH5, MUTYH, CD22, ANKRD10-IT1, HES1, SLC26A11, RIT1, RHBDF2, CEP19, H1-4, MAST3, LINC01517, COMMD5, IBA57, IDH3B, MYLK2, SNORA52,
IBA57-DT, OCEL1, CANX, CALCR, SLC25A28, EIF3A, PRSS33, GARIN1A, GJC2, NEIL2, HPDL, N4BP3, PYGB, VTRNA1-2, RNU6-896P, LAMP1, RNU4-27P, PELP1, GPR42, SGSH, B3GNT8, DCLRE1C, MEIG1, LINC00701, VIT,
ZNF2, ZNF514, IVD, HOMER3, RNU6-571P, ARRB2, BMP7-AS1, RN7SKP8, KLHL30, SMIM29, LIPK, GUK1, RMND5B, DYNLRB1, RN7SL492P, FALEC, SNORD59A, ACOX1, DEMA1, RPL3, TEN1-CDK3, TEN1, ZNF791, TYROBP, USE1,
TRIM56, SNAI1, ATP5F1B, RN7SKP195, PPIL2, RNU6-797P, RNASEH2A, PBLD, TOR1A, CCDC57, RNU6-543P, KLF18, REEP3, MTF1, RN7SL279P, MKKS, CYGB, ATE1, METTL27, JMJD1C, LINC00905, RN7SL809P, SCARNA12, MIR6805, NTAQ1,
SNORD43, HNRNPH3, HTRA1, RPS27, RLN3, GLDC, ATE1OSP, RNU6-1096P, MIR378F, RNU6-1098P, ATAD2, RNU6-88P, AK4, RNU6-1288P, TFB2M, CNST, NUDT9, PRDX2, CCDC116, IRF2BP2, PRRC2C, HCST, MPZ, RN7SL326P, NFKBID,
MIR8086, LINC02905, RPL28, KLHL26, DRAM1, ZNF738, HS1BP3-IT1, SLX4IP, RNA5SP43, MIR4448, TMEM238, RNU6-1101P, MIR4742, MTRNR2L11, H4C5, SWAP70, FN3K, TMEM51-AS1, TMEM51, EPS15L1, LINC00559, ELOA, RIGI, GNG11, CENPL,
RAB13, MTPAP, SMASR, RNA5SP34, GTF2IRD1, DARS2, UBALD2, RRM2, SPAG4, RNU6-318P, LINC01531, SRSF3, LINC01100, RNA5SP278, SERPINB1, ZNF250, ZKSCAN4, RNU4-14P, SIN3B, PARL, GIMAP8, METTL21A, PUS1, ZNF431, QRICH2,
BRD3OS, IFI30, IL27RA, SMAP2, DNA2, TOX2, RPLP0, PXN-AS1, GABPB2, LINC00663, LINC02422, CUL1, ATP4A, PNPLA2, PSAPL1, SRRM2-AS1, CLN6, CDC42SE1, DENND10, ZNF138, H2BC13, OLAH, SNORD83A, LINC01855, SRRM2,
CFAP184, RNU4ATAC6P, TMEM190, MRPS5, YDJC, SPEN, MIR378G, PGD, H2AC13, FXYD7, SSU72, MBLAC1, GCDH, MIR4761, GPCPD1, LHFPL3, SLC22A2, SYT11, SLC17A9, GON4L, TADA2B, CEP131, ANKHD1, ANKHD1-EIF4EBP3, STAMBPL1,
TPM4, ITPR3, RNU6-1088P, SIRT4, SNORD83B, FAM114A2, POLR3A, MFAP3, IL15RA, NEDD4L, CUEDC2, LGI4, PSD, UPF1, ZNF680, RNU6-497P, ST6GALNAC4, USP4, C11orf24, PRAP1, LPGAT1, HM13-AS1, PLAGL2, CDC42EP1, RAD52,
TMEM69, ZNF681, CARD14, ZNF559-ZNF177, NTMT1, RPS24, TCF7, POFUT1, HYOU1, ERC1, ZNF559, MRPL40, STOX1, CMPK1, RNU6-503P, KNDC1, PSMD8, ZFP36L1, MIR4525, CLYBL-AS2, ICAM1, ASXL2, FBXL15, RN7SKP50, LATS2,
P2RY14, GCN1, GPBP1L1, RNU4-1, MPV17L2, CCDC163, CFAP61, KHDC3L, MMACHC, LMOD1, RNU6-384P, ZNF696, TIMM17A, GPRC5A, MIR4658, MIR1237, TMEM138, ANXA2R, CYB561A3, LRP3, RHEB, ECM1, CSF2, RNU6-958P, CDKL4,
TMEM51-AS2, SEC23IP, KLF1, H3C10, MCMBP, RNU6-182P, RNU6-1010P, LINC01069, IGHV1OR21-1, TXNDC12-AS1, UBTD2, PDLIM7, UNC5A, PUM1, XRN2, RAI14, LGR6, OR5H2, OR5H6, LINC00570, CPLX2, SYCE2, MIR5695, FARSA-AS1, BAIAP3,
CDK3, ZNF34, RNA5SP301, MIR7162, BCL2L10, NDRG1, FARSA, NR2F6, PIGX, CARM1, ST6GALNAC3, SART3, NRROS, FFAR3, SNORD111, PLA2G1B, SVIL-AS1, CALML6, MIR614, C20orf181, RN7SKP150, TMEM270, FXYD3, MIR141, TZMP1,
ISCU, ZNF177, PRRX1, MIR2681, RNU4-2, HTRA3, SDHC, MIR6782, FANK1-AS1, ICAM4, FZD4, RNA5SP493, RAB3A, SLC33A1, SARS1, RNU6-697P, GNG12-AS1, STIL, TASOR, MIR202HG, EIF2S2, NKAPL, URB2, TMEM135, MIR202,
TAF5L, LINC01495, OR10H3, GDI2, SNORA3C, RBCK1, RGS9, MIR6887, YWHAG, GAA, RYR1, SNORA80E, MIR200C, CHRAC1, CALM2, FXYD1, RFX1, LINC01311, MIR146B, LINC00960, RN7SL241P, CISD1, SNORA7B, IL11, HAPLN4,
GNG12, DOK3, ICAM5, BAK1, BTF3L4, MFN1, RTF2, TXNDC12, CEBPZ, NDUFAF7, PIP5KL1, MIR6716, RN7SKP30, PRKCI, RNU6-1183P, HNRNPD, TOPORS, JUNB, PTPRG, OR10H2, P2RY2, MRI1, TAF6, MIIP, RPS8,
PANK2, CRACR2B, WDR88, KIF26B, SNORD55, KCNQ4, PTTG1, MIR200CHG, SLC12A8, ENO1-AS1, LINC00661, DPPA5, SLU7, PATJ, ENO1, FXYD5, SNORD46, CNPY4, NAPA, LSM14B, ZNF341, RPF2, SPIRE2, CCT2, CELSR2,
LRTM3, SCARNA2, FANCA, IQCN, INSIG1, DNASE2, ARMS2, FBXO46, MEIOSIN, MIR4637, SNORD38A, ID3, RN7SL155P, IL3, CHAC1, MED11, RHPN2, ID1, MIR3193, RNU6-272P, C2CD2, POLR1E, CRNKL1, UFSP1, RNU6-1008P,
IPMK, ABHD16B, FAM47E-STBD1, ATXN7L3, PCBP1-AS1, ZNF639, RN7SL704P, TAS2R60, C19orf53, RN7SKP64, SLC52A1, MAST1, MAP3K21, METTL21C, PTGES3, RNF187, CUL5, SRSF9, POP4, GET4, P4HB, ESRP1, TEX19, GALNT9, RBMS3-AS3,
GREB1, LINC00446, DYNLL1, DRC9, LMLN, TCAIM, GCC2, RN7SL251P, STAU1, CPAMD8, MIR17, MIR18A, MIR19A, MIR20A, MIR19B1, MIR92A1, RNU6-547P, RNU6-304P, RN7SL845P, FOXS1, RN7SL357P, TRAPPC14, RNU6-118P, CLOCK, ZNF14,
EPC1, UBTD1, MMS19, SPATS2L, RTBDN, KCP, RBM3, ACHE, MIR3913-1, KIAA0087, SNORD22, NDUFV1-DT, RN7SKP160, BRD4, BEST4, NDUFV1, MARCKS, TESK2, RNU7-80P, LINC01353, ITGB3, GRSF1, STEAP2-AS1, E2F2, DDIT4-AS1,
LINC01117, APOOL, LINC01116, OOEP-AS1, CALR, SMO, RAX2, HIPK1-AS1, MIR17HG, LINC00379, EMX2, ZNF699, MGAT4B, SNORD30, SNORD111B, WFDC10A, PLEK, PLK3, HIPK1, TMEM52, SLC2A1, CLEC19A, DND1, RELN, SLC2A1-DT,
MATN1-AS1, BNC2, HAUS8, ACOT8, KTI12, MYO9B, LINC01842, ANXA2, RPS6KA4, DDIT4, PIK3AP1, EIF2AK2, WDR74, RNU2-2, TREH, RNU6-1274P, ZSWIM3, OR13C5, FJX1, WFDC9, GPX1, BCL11B, ST6GALNAC2, MIR1250, NOD2,
SVIL2P, SQSTM1, RHBDD1, TPD52L2, MIR1914, ERBB3, ALK, MEAK7, MAP4, RNU6-1164P, KDM5B, HOOK2, LINC01574, PARVA, SNORD28, RNU6-376P, MIR941-5, MFN2, ISX, SLC25A1, MIR941-4, H2AC14, CCL26, LINC00502, MIR6515,
CD2BP2, MIR941-2, COPB1, HGF, RNU6-563P, KLHL6, KLHL6-AS1, LAPTM4B, EEF1A2, DPM2, RGL3, SNRPE, SH2B2, RN7SL395P, SNORD27, MYL6, NCEH1, PRDX1, FFAR2, H2BC14, RNU7-186P, RN7SL170P, ROMO1, IFT52, CLCA1,
REPS1, PAK4, NFS1, FLG2, C7orf25, SNORD26, CTPS1, AARD, SLCO4A1, CTBP1-DT, TM6SF2, LMO4, RBBP4, SYNGR1, JUND, COA7, GLP1R, RNU6-1028P, RN7SL215P, H2AC6, SNORD25, PCAT6, TMEM108-AS1, TSLIG1, MIR6835,
CTBP1, H2BC4, RNU6-716P, SNORA68B, MYL6B, SUGP1, HPN-AS1, IGSF8, DYDC2, YJU2B, ADGRE5, MAU2, DNAJB6, BRF2, SNHG1, NECTIN1, LRFN3, CHD2, SPSB1, SULF2, MIR644A, LINC01132, GTF3C6, MIR647, SRSF2,
CEBPB-AS1, SNRPD2, MIR3196, QPCTL, NXF1, MRPL54, SLC3A2, MIR4492, RAD23A, CBX8, USP12, USP12-AS1, USP12-AS2, MASP2, ZNF846, STX5, CEBPB, MIR3188, BLACE, RNU6-179P, AHNAK, ANKRA2, UTP15, APBA3, LNX1,
FMC1-LUC7L2, RNVU1-34, ADAMTSL4, CLEC4OP, NFATC2, GOLGA3, COQ9, CCDC3, RNU6-445P, ZNF273, UBE2S, JTB, CIAPIN1, EMX2OS, OPTN, ARMC6, MIR3065, RN7SL664P, ACTR3B, ADRB1, MIR642A, MATN1, SLC16A3, SEC24D, LINC01018,
HOXC13, MIR657, FAM171A1, RNF168, ZSCAN31, SH2D6, ZNF84, RNU1-52P, HPN, CAPG, SPNS2, POLD3, TTC21B, IFIT1, RBP7, ACP3, SNX4, LIPT2, SLC30A8, SUGP2, NPR2, RPTOR, LRRC25, ZNF709, HM13,
DUSP22, MIR636, LUC7L2, SF3B3, AARS1, CHLSN, NT5C, SNRPD1, EN2, MIR5684, PRKCSH, SNORA19, DMAC2, TIAL1, KCNMA1, MED28, CLK1, DDX19B, LINC00283, COG4, HMOX1, ATP1A2, TSPAN10, RXRA, RAD1,
ZNF266, NWD1, ZSCAN9, MINCR, FOXO6, FLVCR1, ODAD3, CLPSL2, CHRNA3, MKRN3, GNGT1, RASGRP4, CCNC, FLVCR1-DT, RNU6-880P, CLPP, DNAH17, ZP1, POU4F3, UBE2H, LINC02035, MIR4686, GPX4, ZP3, TBC1D4,
HOXC13-AS, CARMN, PALM3, WDR20, RNA5SP242, PRMT5, TECPR1, AFMID, FMC1, PPP1R1A, EP400, GPRC5D-AS1, CXCR5, CLCN6, CACNG2, BRI3, GXYLT1, AHSA2P, CTSB, PLAC8L1, MIR4316, RNA5SP180, TK1, RNA5SP243, TH,
MAFK, GRPEL1, MFSD11, ASIP, YPEL1, HSP90AA1, CLCN7, CHML, MIR6728, EIF2B5, RN7SKP49, NEURL2, GNPDA1, ATG5, MAML1, CCDC25, C8orf17, MKRN3-AS1, RN7SL66P, RN7SL635P, EBF4, DEPDC1, SAILR, RN7SL615P, NKX6-2,
MTHFR, RNY4P27, MIR6746, LINC01754, MIR3175, ESCO2, APIP, PDHX, ZNF687, ZNF750, ATR, DEPDC1-AS1, CDC16, CTSA, RNU6-789P, MRPS18B, RNU6-1276P, MIR4508, E2F6, GIPR, SEPTIN11, CRYL1, RN7SL123P, CCAR1, RNA5SP51,
PLCXD3, PTPN1, ZFAT-AS1, FCER2, ZNF77, MAST2, AKR1A1, RNU6-315P, PITRM1-AS1, CDR1, CCDC6, ARPP21, TFDP1, NUP85, WARS2-IT1, DERL1, BRIX1, MIR3165, ARHGDIA, MIR585, ZNF492, MIR3685, RPL41, TM2D1, ZNF354A,
IL17B, ANKRD60, CHAMP1, PGPEP1, EPHA10, CITED1, SPATA45, MIR4669, CCDC88A, FFAR1, PNPLA3, SLC66A3, FRG2C, ST6GALNAC6, ROCK2, VTRNA1-3, LINC01063, LINC01072, MIR1303, CD151, RNU6-1251P, SMARCC2, LINC01177, CDC25B, SPATA25,
BIRC7, CENPB, CRKL, PCA3, ZC3H10, ESYT1, RNU6-58P, FXYD2, MLLT11, FBXO28, RN7SL491P, TBC1D31, LINC01730, GATD1, NUDT5, HSPG2, ANKRD10, ATP1B3, TEPSIN, LIPN, LINC01195, TTLL9, MIR4460, LINC00244, DUSP15,
RNA5SP143, KCTD21-AS1, CDC123, CXCL16, BCAN, GNB1, ALG8, RAB20, LNPEP, NAGK, ELAPOR1, RPL35A, NPFFR2, ZMYND15, NDUFAF8, CACNA1C-AS2, MTERF2, NFYC, SSC4D, RNU6-842P, FREY1, HSD17B3, AGTR1, RN7SL499P, PDZD8,
P2RY12, SPG21, OR5AC1, MIR331, RHOF, OR13C2, ZNF555, RNU6-270P, DYRK2, RPN1, RASA3-IT1, PPP1R10, MS4A3, RIMS3, WDR13, CFAP276, KCNJ9, RNA5SP291, ZSWIM1, MXRA8, MUCL1, ZNF44, PDE4C, TNIP1, RNU1-108P,
RHOA-IT1, PRDX5, ZSCAN32, TRMT112, LINC01766, CTBP2, DSN1, LINC00942, FAF2, ZNF174, GADD45GIP1, WDR37, TMUB2, NFYC-AS1, RNU6-327P, LINC01089, RD3, PA2G4, DNAJC21, RPP40, CD40, IFIT1B, LOXL1, NNMT, RNU6-994P,
DDX41, HELZ2, LINC02274, CSTF3, CSTF3-DT, CATSPERG, ASB16-AS1, ZNF117, PNOC, VTRNA2-2P, MISP3, SCN1B, CUL4A, RNU6-219P, PLEKHG2, DLGAP4-AS1, LINC02457, MIR4257, ERV3-1, TGIF2, RN7SL8P, LINC01273, ZNF793, NASP, MIR1199,
SETD1B, KAZN-AS1, KCNQ1, FKBP5, IDI1, ARRDC3-AS1, RNU6-199P, PCID2, ZBTB46, ATP5IF1, ACSF3, BRD3, TBC1D10B, ZNF793-AS1, RBM28, COL9A2, ST8SIA2, BTBD6, MRPL4, LHFPL3-AS2, FAM50B, LEPROTL1, LRCH3, PRDM15, OR52K1,
RPS16, RARS1, ACOT7, RNU7-27P, RN7SL445P, ACSL6, LINC00322, LCA5L, SH3BGR, MIR6508, TGIF2-RAB5IF, MIR4722, SLC37A4, SNORD94, SPEF1, ZNF737, TBL1XR1, RNU4-88P, KRT78, CRCP, ERICH4, SUPT5H, RNU1-134P, PLCG2, ARMC12,
SRRT, ZNF860, DDX1, SERTAD4-AS1, MIR1272, RNU6-1095P, CCDC17, MIR4682, RN7SL791P, SNX21, MIR579, NR6A1, GSR, TNNC2, CFAP100, ZFAND2A, HMGN4, RNU6-609P, NDUFV3, MIR4666A, KCNJ18, WDR4, PCDH12, CFAP100-DT, LINC01548,
C10orf95-AS1, DPP10-AS1, CD109

Transcription factor: PAX8 (paired box 8)
